Cloverleaf skull
Homo sapiens, DisGeNET, all sources

UMLS: C1860050
Class: Finding

Score 0.3 or more (1):
ERF

Score 0.1 to 0.3 (7):
- MEGF8 (multiple EGF like domains 8)
- FGFR1 (fibroblast growth factor receptor 1)
- FGFR3 (fibroblast growth factor receptor 3)
- FGFR2 (fibroblast growth factor receptor 2)
- POR (cytochrome p450 oxidoreductase)
- RAB23 (RAB23, member RAS oncogene family)
- WDR35 (WD repeat domain 35)
